Organism: Caenorhabditis elegans
Source: WormEnrichr library GO Biological Process GeneRIF Predicted zscore
Set type: genes predicted for the term from their co-expression with genes already linked to it

Genes (200):
lim-9, frm-8, clh-2, ckr-2, aat-5, F10E7.9, apt-9, tbc-8, kin-1, unc-77, ptl-1, cha-1, gar-1, daf-5, sue-1, unc-1, snt-1, K05F1.6, unc-58, cah-6, kvs-3, dop-2, npr-3, sbt-1, ckr-1,
T12A7.2, mgl-2, cpna-5, rga-6, aex-3, qui-1, arcp-1, unc-9, jnk-1, K09E4.4, C26D10.6, abts-3, lec-3, tag-180, nep-11, F54G2.1, amt-3, pdfr-1, unc-25, H10E21.5, shl-1, sol-1, pde-3, mgl-3, slo-2,
pll-1, unc-17, F21D12.3, cdka-1, rgs-6, ccb-1, F28E10.1, lge-1, flp-9, egl-21, lgc-56, C03H5.6, nhr-1, dmsr-8, tyra-3, marc-5, rpy-1, gar-2, pitp-1, bug-1, pde-1, dmsr-1, snt-4, drn-1, cest-19,
pde-4, gpa-7, exp-2, daf-37, dyn-1, F54C9.7, ubc-17, ZC581.9, tpa-1, gbb-2, nssp-70, tbc-16, unc-103, cmk-1, ZK265.7, cal-4, nlp-18, frpr-9, nrx-1, gbb-1, dop-3, rab-3, lgc-39, seb-3, ZK721.3,
jip-1, nlp-8, dgk-5, nanp-1, hif-1, kcnl-1, H11E01.3, aexr-3, dop-5, K02F2.5, sad-1, mpz-1, lgc-46, H01G02.3, gpcp-1, twk-17, glb-25, jph-1, acy-2, F19C6.3, flp-1, nlp-14, mec-1, VM106R.1, trp-2,
npr-2, slo-1, rimb-1, unc-10, trk-1, ilcr-1, T28D6.5, plc-1, nlp-13, klu-1, dgk-3, klp-4, scd-2, egl-2, unc-104, Y54G2A.26, mfsd-6, fmil-1, frm-3, unc-36, saeg-1, dgk-1, tax-6, sul-2, pghm-1,
syd-1, DH11.5, dop-1, ncx-4, glc-3, npr-7, ida-1, glb-24, unc-41, egl-8, inx-1, glr-5, gnrr-4, unc-7, W05H12.1, nca-2, npr-16, twk-2, madd-4, unc-80, clip-1, tom-1, nep-26, rbf-1, sipa-1,
unc-79, ptp-3, nrsn-1, eat-4, lev-10, camt-1, avr-14, F32B5.7, unc-2, lgc-58, kcc-2, prhg-1, pdf-1, unc-43, srsy-2, nep-21, rhgf-1, unc-13, cab-1, mec-18, F25E5.16, arrd-17, unc-18, kin-2, unc-14

Set: regulation of acetylcholine secretion, neurotransmission (GO:0014056)
